Transcription factor: SETDB1 (SET domain bifurcated histone lysine methyltransferase 1)
Species: Homo sapiens
Database: ChEA3 tissue library, liver
Content: genes co-expressed with the factor in samples of this tissue

Co-expressed genes (300):
RPRD2, CLK2, LYSMD1, POGZ, ARHGEF11, CRTC2, PRPF3, GATAD2B, MTND3P1, UBAP2L, RP11-98J23.1, DENND4B, AC073052.1, RP11-694I15.7, ENSA, DNM1P38, VPS45, INTS3, ZNF687, RPL23AP50, UBE2Q1, RP11-25L5.2, GOLGA2P5, CASQ2, NDUFB4P9,
GYG1P2, RP11-395L14.17, QRICH2, BSN, KHDC4, UGT2A2, BCL9, XXBAC-BPGBPG34I8.2, ANKHD1, DADB-127H9.10, PRRC2C, EXOC7P1, GON4L, PYGO2, SF3B4, RP11-295D4.7, ZBTB7B, RP1-200G19.1, DAZ1, HELT, UBTF, GIGYF1, AF196972.3, OR11M1P, RP11-478H16.1,
RP11-534I8.1, CEP63, SOX13, OTUD7B, RPL7AP60, USP6, ZNF623, RP11-2H8.3, DHX34, CROCC, SEMA6C, AC145212.2, GCNT1P1, SCB-64M4.1, RP11-478C6.5, NBPF19, RPL30, APH1A, NRIP2, PSMD4, ASLP1, SMG5, AP000347.2, POGK, RP13-13A3.1,
ARNT, DNAH1, SNX27, TMEM95, YY1AP1, DCAF8, UCMA, POU2F1, MZF1, ACTL6B, ZNF497, GABPB2, PI4KB, DIDO1, AC002519.6, ASB16, PSMB4, ADAR, NCOA6, TSSK3, TSNARE1, GOLGA6L17P, MBD6, IQGAP3, RING1,
LRIG2, RNF213, ZBTB37, IRF2BP2, TJAP1, MBOAT1, VN1R20P, RPL7AP15, KRTCAP2, ERBB3, CFAP141, NPIPB5, ZNF767P, TMCO6, ZNF335, FBXW4, SCOCP1, TTLL4, IPO9, PABPC1L, PLA2G6, SLC9A3, TSC2, IFT172, MARK4,
SH3BP5L, PATZ1, AC079753.4, TPR, TNRC18, MORC2, WASH5P, MROH8, AC138969.4, NBPF11, MAU2, RP11-383J24.2, RP1-102E24.6, AKT2, SCRIB, ADIPOR1P2, GLI4, RP11-460E7.8, PRAC1, HDC, PPIL2, CRYZP1, SLC39A1, ZNF789, KCNG2,
CEP164, AC105052.1, FAM193A, PCDHGB2, RETREG2, RP11-1212A22.1, DET1, ANO8, LHFPL4, CAV3, MTR, GLMP, IGSF8, UVSSA, MAVS, POM121B, INO80B, PPP6R2, POLM, FAM222A, RP1-20N2.7, CREB3L4, RP11-432F4.2, FBXO46, TARS2,
PTPN23, RNF207, TRAV41, EIF2D, SLC12A9, ZNF875, DUTP2, RBPJL, HCN3, ZNF444, SACK1H, MAPK8IP2, IQSEC1, MTND4P32, RP11-216M21.1, ZNF672, ASH1L, CUL9, ZXDC, F5, RP11-316J7.4, CLASRP, ACP6, RBM28, TAS2R14,
ATAD2, SPDYE8, ZNF768, RP11-490D19.8, HAUS1P1, TLX1, ZNF236, EEF1B2P7, RP11-163E9.1, GPATCH4, UBD, TCF20, YJEFN3, ETV7, CCDC154, STAT6, DAMA-236L13.20, GBA1, SYMPK, IRF2BP1, NBPF10, NPIPB8, ZNF740, PDC, C2CD5,
LZTR1, SLC27A3, RUMY3, AF165138.7, ATXN2, MED12, SZT2, ZNF512B, UNK, CRMP1, ZNF7, RP11-316K19.3, RTEL1, ATF6B, SPATC1, NFKBIL1, SP1, SAP130, LENG8, NUCKS1, FP325331.1, PCED1A, CBFA2T2, PLXNB1, LSM14B,
SFSWAP, RPS27, CEP95, MTSS1, FSD1L, CTDSP1, MDC1, MEF2D, PARP10, ZNF142, RABL2A, ATP2B2, NISCH, PASK, TYK2, TDRD10, EFCAB12, RP11-270B14.1, RPS11, RP11-514P8.6, VMAC, GGA1, DYNLL1P6, TAF4, XAB2,
PRELID1P3, GTF2IP13, MT-ND1, NUTM2G, NRBP2, OR2I1, SH3GL1P3, RP11-5P18.1, CRHR2, GAPDHP45, DBF4B, RBISP1, ZNF783, RECQL5, NECAB3, RPL28, POLE, KLHL20, BRD9, ZNF76, TUBGCP6, KCNC3, WHRN, PKD2L2, IL6R
